# MKNK1

Organism: Homo sapiens
Source: Harmonizome dataset KEA Substrates of Kinases
Set type: kinase
Association: substrate-kinase associations from low-throughput or high-throughput phosphoproteomics data
Measurement: association by data aggregation

MAP kinase interacting serine/threonine kinase 1. This gene encodes a Ser/Thr protein kinase that interacts with, and is activated by ERK1 and p38 mitogen-activated protein kinases, and thus may play a role in the response to environmental stress and cytokines. This kinase may also regulate transcription by phosphorylating eIF4E via interaction with the C-terminal region of eIF4G. Alternatively spliced transcript variants have been noted for this gene. [provided by RefSeq, Jan 2012] (NCBI Entrez Gene Database, 8569)

Genes (7):
EIF4E HNRNPA1 MAPK3 PAK2 PLA2G4A SFPQ SPRY2

Link: http://www.ncbi.nlm.nih.gov/gene/8569
